# hsa-miR-627

Organism: Homo sapiens
Source: Harmonizome dataset TargetScan Predicted Nonconserved microRNA Targets
Set type: microRNA
Association: target gene-microRNA associations predicted using nonconserved miRNA seed sequences
Measurement: association by computational motif search

microRNA 627. microRNAs (miRNAs) are short (20-24 nt) non-coding RNAs that are involved in post-transcriptional regulation of gene expression in multicellular organisms by affecting both the stability and translation of mRNAs. miRNAs are transcribed by RNA polymerase II as part of capped and polyadenylated primary transcripts (pri-miRNAs) that can be either protein-coding or non-coding. The primary transcript is cleaved by the Drosha ribonuclease III enzyme to produce an approximately 70-nt stem-loop precursor miRNA (pre-miRNA), which is further cleaved by the cytoplasmic Dicer ribonuclease to generate the mature miRNA and antisense miRNA star (miRNA*) products. The mature miRNA is incorporated into a RNA-induced silencing complex (RISC), which recognizes target mRNAs through imperfect base pairing with the miRNA and most commonly results in translational inhibition or destabilization of the target mRNA. The RefSeq represents the predicted microRNA stem-loop. [provided by RefSeq, Sep 2009] (NCBI Entrez Gene Database, 693212)

Genes (301):
COMT, TLK1, CTNND1, SLC26A4, FLVCR1, CAV2, TBC1D8B, SAMD9L, ZCCHC17, NAA16, RPAIN, ZSCAN29, TRMT11, LOC728392, FGF23, CLDND1, ZNF501, AXL, KLHDC9, AGMAT, DNAJC10, EBAG9, CERT1, CATSPERG, CTSH,
SLC25A31, C3orf62, TRAF5, UBXN10, FAM204A, NKIRAS1, SPCS2, MRPL35, C17orf78, ENTPD4, CNTLN, CXCL13, SCN3B, LYSMD1, GPR143, LINC03122, CYP27C1, TXNIP, NSUN5, PIK3R6, SIK3, KCNA7, SULF1, FSTL3, RRP15,
ZDHHC18, SKIL, LINC02694, INSIG1, MCTP1, GEMIN5, IDE, ERAP2, HFE, SPRYD4, CD3G, BDKRB2, IL36G, LRRC38, TMPRSS5, VWA3A, MITF, SLC34A2, ZYG11A, LDB3, LY6K, CCDC152, TOMM22, SWT1, RCN1,
PDCD2, GOLT1B, EID2B, CYP11B1, WDR82, ZNF701, ENTREP2, SOSTDC1, IFNG, HBS1L, ATF7IP2, SEMA3C, PEX5L, PTP4A2, SRA1, SLC43A3, ASPRV1, DVL3, GIN1, TMT1B, HSD17B12, DYDC2, LCLAT1, AIF1L, ARGFX,
RHOU, NYAP1, CHORDC1, FIBIN, SCRN3, TMEM67, KDSR, RTCB, NR5A2, TIMD4, MAN1A2, PLA2G15, STX11, CHST2, BEND2, FAM20A, C8orf34, ZNF135, TRIM9, TMPRSS11A, DUSP5, SCUBE3, FBL, ZGRF1, IFNA21,
ICAM1, SLC35E3, FSD1L, IFNA16, MKLN1, CT55, ABHD6, IFNA7, MATN1, HIGD1A, TXNRD3, SAP30BP, MFSD2A, CCDC77, FLCN, RPL15, LIM2, ISX, IFNA14, THEMIS, VEPH1, IFNA2, F7, PHTF2, KIRREL2,
IFNA17, IFNA10, TRARG1, UCK1, HSBP1, TMX4, ABL2, SDHD, PTHLH, EPOR, SMIM21, ODR4, RGS17, SLA, AK1, ST8SIA2, IFNA4, TWF1, KLHL29, JUP, GART, SNX4, PTPRC, SHMT2, AMOTL1,
RIMBP2, SELENOP, PUS7, PTGER3, BUB1B, CTSV, EEIG2, MARK1, CACHD1, EFNB3, BMPR1B, HACD3, SERHL2, KLK3, TMEM41B, MMACHC, TRAF6, KCNC4, SLC29A3, NIFK, ZNF623, IRF9, TGFBR3, DENND4A, SCN7A,
FHIP2A, SELENOV, RASD2, TSPYL1, FIP1L1, NFYA, ZBTB45, SPNS2, DBT, GALNT7, GABRA1, ZNF236, DCX, ELOC, CHMP5, CTBP2, FXYD6-FXYD2, RB1CC1, EFHB, CYLD, VAMP3, IRAK3, GJC1, COQ10B, HPS1,
FXYD2, NOVA1, RHOQ, TBCB, RAB8B, XPO6, PLCB4, CRLS1, KREMEN1, C2CD4C, DSC1, CYP51A1, PHF14, GDAP1L1, EXOC3-AS1, CAPN7, HMGN2, KCTD15, SASH1, PROK1, TMEM65, PCLO, EDEM1, SLC38A12, HRH2,
KRT23, ZNF502, TIMP3, CCNY, RBBP4, RHOF, RNF185, EPHA5, SLC71A2, ZC3H6, TMEM186, TRIM40, ABCD2, GLP1R, BCLAF1, FBXL2, TMEM140, RNF146, PIK3AP1, ARL1, DNAJB1, VPS39, CCR7, RSPO3, WIPF2,
ARL14EPL, JMJD7-PLA2G4B, RALGAPB, ELK1, DNAJC12, FAM149A, SLC46A2, IL12RB1, EYA2, DCBLD2, MARF1, AUTS2, ZNF12, LOC554223, ZC3H12B, CDC42SE2, COL19A1, TRIL, PLA2G4B, TTLL4, THBS1, ZNF678, MSRB1, TRAM1L1, DCP1A,
CIAO2A

Link: http://www.targetscan.org/cgi-bin/targetscan/vert_70/targetscan.cgi?mirg=hsa-miR-627
